CD24
Homo sapiens, miEAA, miRTarBase mature

microRNAs (2):
- hsa-miR-34a-5p
- hsa-miR-373-3p
